Disease: hyper IgE recurrent infection syndrome 2
Species: Caenorhabditis elegans
Database: Alliance of Genome Resources disease annotations
Description: A hyper IgE syndrome that has material basis in homozygous or compound heterozygous mutation in the DOCK8 gene on chromosome 9p24.
Identifier: DOID:0080594
Synonyms: autosomal recessive hyper-IgE recurrent infection syndrome 2; autosomal recessive hyper-IgE syndrome 2 with recurrent infections; COMBINED IMMUNODEFICIENCY DUE TO DOCK8 DEFICIENCY; DOCK8 DEFICIENCY; DOCK8-RELATED CONDITION; HIES2
Parent terms: is a autosomal recessive disease; is a hyper IgE syndrome
Evidence codes: IEA electronic annotation

Associated genes (1):
- F46H5.4 (C2 DOCK-type domain-containing protein): implicated via orthology, IEA based on DOCK8 (Hsa)
